# peridontitis downregulated

Organism: Homo sapiens
Source: miEAA, Published Diseases mature

microRNAs (222):
hsa-let-7a-3p, hsa-let-7a-5p, hsa-let-7b-3p, hsa-let-7d-5p, hsa-let-7f-2-3p, hsa-let-7g-5p, hsa-miR-101-5p, hsa-miR-103b, hsa-miR-10a-3p, hsa-miR-1178-3p, hsa-miR-1180-3p, hsa-miR-1181, hsa-miR-1182, hsa-miR-1204, hsa-miR-122-5p, hsa-miR-1224-3p, hsa-miR-1224-5p, hsa-miR-1226-3p, hsa-miR-1228-3p, hsa-miR-1229-3p, hsa-miR-1236-3p, hsa-miR-1237-3p, hsa-miR-1238-3p, hsa-miR-1244, hsa-miR-1249-3p,
hsa-miR-1250-5p, hsa-miR-1252-5p, hsa-miR-1258, hsa-miR-125a-3p, hsa-miR-125b-1-3p, hsa-miR-125b-2-3p, hsa-miR-126-3p, hsa-miR-1260a, hsa-miR-1265, hsa-miR-1271-5p, hsa-miR-1281, hsa-miR-1282, hsa-miR-1284, hsa-miR-1288-3p, hsa-miR-1290, hsa-miR-1293, hsa-miR-1294, hsa-miR-1306-3p, hsa-miR-1307-3p, hsa-miR-130a-5p, hsa-miR-132-5p, hsa-miR-133b, hsa-miR-135a-5p, hsa-miR-135b-5p, hsa-miR-138-1-3p,
hsa-miR-141-3p, hsa-miR-144-3p, hsa-miR-144-5p, hsa-miR-1468-5p, hsa-miR-146b-5p, hsa-miR-1470, hsa-miR-148a-5p, hsa-miR-150-5p, hsa-miR-151a-5p, hsa-miR-1537-3p, hsa-miR-154-5p, hsa-miR-155-5p, hsa-miR-15a-3p, hsa-miR-17-5p, hsa-miR-181b-5p, hsa-miR-185-3p, hsa-miR-185-5p, hsa-miR-187-3p, hsa-miR-187-5p, hsa-miR-18b-5p, hsa-miR-190a-5p, hsa-miR-190b-5p, hsa-miR-191-3p, hsa-miR-191-5p, hsa-miR-193a-5p,
hsa-miR-193b-5p, hsa-miR-196a-5p, hsa-miR-196b-5p, hsa-miR-198, hsa-miR-199b-5p, hsa-miR-204-5p, hsa-miR-20b-3p, hsa-miR-210-3p, hsa-miR-211-5p, hsa-miR-218-2-3p, hsa-miR-218-5p, hsa-miR-219a-1-3p, hsa-miR-219a-2-3p, hsa-miR-223-5p, hsa-miR-23b-5p, hsa-miR-26a-2-3p, hsa-miR-26a-5p, hsa-miR-26b-3p, hsa-miR-26b-5p, hsa-miR-27a-3p, hsa-miR-296-3p, hsa-miR-296-5p, hsa-miR-299-5p, hsa-miR-302a-3p, hsa-miR-302b-3p,
hsa-miR-302b-5p, hsa-miR-302d-3p, hsa-miR-302e, hsa-miR-30b-3p, hsa-miR-30b-5p, hsa-miR-30c-2-3p, hsa-miR-323a-5p, hsa-miR-324-5p, hsa-miR-329-3p, hsa-miR-331-5p, hsa-miR-337-3p, hsa-miR-338-5p, hsa-miR-340-3p, hsa-miR-340-5p, hsa-miR-34c-3p, hsa-miR-361-5p, hsa-miR-363-3p, hsa-miR-370-3p, hsa-miR-371a-3p, hsa-miR-374b-5p, hsa-miR-380-5p, hsa-miR-382-5p, hsa-miR-384, hsa-miR-421, hsa-miR-425-5p,
hsa-miR-432-5p, hsa-miR-433-3p, hsa-miR-449a, hsa-miR-450a-5p, hsa-miR-451a, hsa-miR-454-3p, hsa-miR-455-5p, hsa-miR-483-3p, hsa-miR-486-3p, hsa-miR-488-3p, hsa-miR-493-3p, hsa-miR-494-3p, hsa-miR-495-3p, hsa-miR-499a-3p, hsa-miR-502-5p, hsa-miR-504-5p, hsa-miR-508-3p, hsa-miR-509-3p, hsa-miR-511-5p, hsa-miR-513b-5p, hsa-miR-515-3p, hsa-miR-518c-3p, hsa-miR-520a-3p, hsa-miR-520d-3p, hsa-miR-520e-3p,
hsa-miR-520f-3p, hsa-miR-522-3p, hsa-miR-532-5p, hsa-miR-548a-3p, hsa-miR-548a-5p, hsa-miR-548b-5p, hsa-miR-548d-3p, hsa-miR-548g-3p, hsa-miR-548h-5p, hsa-miR-548j-5p, hsa-miR-548k, hsa-miR-548l, hsa-miR-548m, hsa-miR-548o-3p, hsa-miR-551a, hsa-miR-551b-5p, hsa-miR-558, hsa-miR-567, hsa-miR-572, hsa-miR-574-5p, hsa-miR-578, hsa-miR-581, hsa-miR-582-5p, hsa-miR-585-3p, hsa-miR-590-3p,
hsa-miR-592, hsa-miR-593-3p, hsa-miR-595, hsa-miR-599, hsa-miR-601, hsa-miR-608, hsa-miR-613, hsa-miR-614, hsa-miR-615-3p, hsa-miR-616-3p, hsa-miR-618, hsa-miR-622, hsa-miR-624-5p, hsa-miR-628-3p, hsa-miR-629-5p, hsa-miR-631, hsa-miR-632, hsa-miR-634, hsa-miR-637, hsa-miR-644a, hsa-miR-649, hsa-miR-651-5p, hsa-miR-652-3p, hsa-miR-653-5p, hsa-miR-654-3p,
hsa-miR-655-3p, hsa-miR-661, hsa-miR-663b, hsa-miR-668-3p, hsa-miR-744-5p, hsa-miR-758-3p, hsa-miR-760, hsa-miR-765, hsa-miR-769-3p, hsa-miR-802, hsa-miR-874-3p, hsa-miR-875-5p, hsa-miR-892b, hsa-miR-9-3p, hsa-miR-9-5p, hsa-miR-92a-2-5p, hsa-miR-92b-3p, hsa-miR-935, hsa-miR-939-5p, hsa-miR-942-5p, hsa-miR-944, hsa-miR-98-5p
